PI3K events in ERBB2 signaling
Homo sapiens, Enrichr library BioPlanet 2019

Set type: genes taking part in a curated pathway
Resource: https://tripod.nih.gov/bioplanet/

Genes (44):
- PHLPP1 (PH domain and leucine rich repeat protein phosphatase 1)
- HBEGF (heparin binding EGF like growth factor)
- PIK3R1 (phosphoinositide-3-kinase regulatory subunit 1)
- GSK3B (glycogen synthase kinase 3 beta)
- TRIB3 (tribbles pseudokinase 3)
- ERBB3 (erb-b2 receptor tyrosine kinase 3)
- AKT1S1 (AKT1 substrate 1)
- GSK3A (glycogen synthase kinase 3 alpha)
- TSC2 (TSC complex subunit 2)
- EREG (epiregulin)
- NRG1 (neuregulin 1)
- AKT2 (AKT serine/threonine kinase 2)
- BAD (BCL2 associated agonist of cell death)
- FOXO4 (forkhead box O4)
- NRG3 (neuregulin 3)
- GRB2 (growth factor receptor bound protein 2)
- GAB1 (GRB2 associated binding protein 1)
- BTC (betacellulin)
- CHUK (component of inhibitor of nuclear factor kappa B kinase complex)
- EGFR (epidermal growth factor receptor)
- MLST8 (MTOR associated protein MLST8)
- NRG2 (neuregulin 2)
- AKT1 (AKT serine/threonine kinase 1)
- ERBB2 (erb-b2 receptor tyrosine kinase 2)
- CDKN1A (cyclin dependent kinase inhibitor 1A)
- CREB1 (cAMP responsive element binding protein 1)
- CASP9 (caspase 9)
- FOXO3 (forkhead box O3)
- RICTOR (RPTOR independent companion of MTOR complex 2)
- RPS6KB2 (ribosomal protein S6 kinase B2)
- CDKN1B (cyclin dependent kinase inhibitor 1B)
- ERBB4 (erb-b2 receptor tyrosine kinase 4)
- MDM2 (MDM2 proto-oncogene)
- PDPK1 (3-phosphoinositide dependent protein kinase 1)
- FOXO1 (forkhead box O1)
- EGF (epidermal growth factor)
- NRG4 (neuregulin 4)
- MTOR (mechanistic target of rapamycin kinase)
- AKT3 (AKT serine/threonine kinase 3)
- NR4A1 (nuclear receptor subfamily 4 group A member 1)
- PTEN (phosphatase and tensin homolog)
- THEM4 (thioesterase superfamily member 4)
- MAPKAP1 (MAPK associated protein 1)
- PIK3CA (phosphatidylinositol-4,5-bisphosphate 3-kinase catalytic subunit alpha)
